classic galactosemia
Xenopus laevis, Alliance of Genome Resources disease annotations

A galactosemia that has material basis in homozygous or compound heterozygous mutation in the GALT gene on chromosome 9p13.3.

Identifier: DOID:0111459
Synonyms: classic galactosemias; GALAC1; galactose 1 phosphate uridyltransferase deficiency; galactose 1 phosphate uridyl transferase deficiency disease; galactose 1 phosphate uridylyltransferase deficiency; galactosemia I
Parent terms: is a autosomal recessive disease; is a galactosemia
Evidence codes: IEA electronic annotation

Associated genes (1):
- galt.S (galactose-1-phosphate uridylyltransferase S homeolog): implicated via orthology, IEA based on GALT (Hsa)
